Organism: Homo sapiens
Source: DSigDB
Evidence: kinase inhibitor profiling, RBC panel

Targets (1):
- EGFR (epidermal growth factor receptor): 2.17% of control activity at 0.5uM

Compound: PD 174265
